Organism: Homo sapiens
Source: ChEA3 tissue library, cervix
Content: genes co-expressed with the factor in samples of this tissue

Co-expressed genes (300):
AFAP1L2, ESRP1, TP63, EDARADD, CDC50B, NTF4, ANXA8, TACSTD2, CRYBG1, SLFN13, IRF6, GRHL2, COL17A1, CDH3, PPP4R4, HCG4, SOX15, GALNT14, GALNT3, SERPINB7, RIPK4, MDFI, F11R, MTSS1, CAV2,
BNC1, KLF7, TJP2, GOLT1A, P2RY2, BMAL2, CAV1, INAVA, FAM111A, C1orf116, PTPN1, SMC1B, AL590763.16, TMEM171, KDF1, ALCAM, SLC2A9, SPINT2, GCNT1, CGB7, SFN, XDH, WNT7A, EFNB1, OVOL2,
BLCAP, CTNND1, YWHAZ, KRT5, EPCAM, MAJIN, IKZF2, RAB22A, ITGA6, APCDD1L, IGF2BP2, PTBP3, LAD1, FRMD6, TSPAN1, CBLC, ETS1, KRT19, ANKRD65, CNTNAP3P2, CDS1, KCNS1, DSC3, IGFBPL1, CYP2J2,
CGB8, ZBED2, ITCH, CST6, TMEM40, STON2, ADGRF4, CAB39, ARL4C, GNA15, TMEM125, PPP1R14C, PLXNA2, INPP4B, NPBWR1, IRX4, MICAL2, RAB38, STEAP1B, LAMC2, ELAVL2, F3, MBOAT2, SYCP2, CXorf49,
CXorf49B, ITGB6, RP11-402P6.12, ALDH1A3, ASIC2, FUT8, PHYHIPL, B3GNT5, TRNP1, ARHGAP29, LRRC8C, PDLIM1, CTAGE8, GJB3, THBD, KRTAP2-3, HTR7, KCNQ5, CLDN7, ATP11B, CDC42EP5, CAPN1, INSYN2B, NHLRC1, C1orf74,
MYO1B, GINS1, ATP8B1, EMP1, GSTP1, TGFA, CD2AP, GALNT12, KRT6A, CYP24A1, SPINT1, RAB19, GCK, CDH1, ARF6, CYP4F11, KLF7P1, MYH16, FOXD1, EPHA1, SERPINE1, GJB2, GPR87, BTBD7, ACTBL2,
CDC42, COL22A1, SRC, S100A14, DLL1, ACTN1, ADRB2, UBA6, SOX9, ZNF518B, GPAT2, GALNT18, STEAP1, RAPGEF5, PPP4R1, EFNB2, EMB, ANKRD20A10P, JAG1, ARB2BP, CAMK2N1, EVA1A, GPR68, PALM2AKAP2, IL36G,
RPS26P4, FGFBP1, ARHGEF35, SEMA7A, CTCFL, C14orf39, RPSAP52, CDHR1, RSPO4, VSTM2L, EPHB2, CDK15, NIPAL3, PPARD, ANXA1, RAC2, PTPRZ1, PTPN20, BEX1, SERPINB5, DCBLD2, ADAM19, PAK2, FLRT3, ANXA8L1,
S100A2, SH2D5, UGCG, PCNPP3, FKBP1A, RPL7AP28, LIMK2, TNFRSF6B, MAP3K9, LAMB3, LPAR3, TMCC3, ASAP2, GABRA5, NKX1-2, PTPN12, PRNP, TPT1P5, NET1, ANXA3, ANXA2, PRKCQ, CCND2, BNIP3P4, GPR39,
MOB3B, RP11-478C6.6, LAMA3, AC087762.1, NMNAT2, OR2W3, FHOD3, SERPINA5, AD000091.3, ARSI, RGS20, QRFPR, SDR42E1, SERPINB2, TBX18, CDCA4, ELK3, PNLIPRP3, KLRG2, YBX2, CPNE4, RAP2B, DLK2, ZNF732, FAM3C2P,
TTC9, HSPE1P3, NECTIN1, PLPPR5, MATN3, FAT2, CTSV, PFN2, ZNF878, SHROOM2, TPT1P6, SEC14L2, CGB2, PAK6, C7orf57, PTHLH, RPL29P19, FDX1P1, RASAL2, BEX2, DLGAP5, HMGN2P31, HMGA2, MYO5B, FAM3C,
NRCAM, C18orf54, EXOC5, FGF5, PROM2, SPCS3, YWHAB, BNIP3P17, WIF1, TMBIM1, SELENOW, RMI1, TSPAN16, AC005336.4, UAP1, MRPL30P1, NAA20, SLITRK6, ACTR3, DGKA, GYG1P1, KRT16P6, TMEM54, OCIAD2, VEGFC

Transcription factor: EHF (ETS homologous factor)
